Organism: Homo sapiens
Source: Enrichr library Azimuth 2023
Set type: marker genes of a cell type
Resource: https://azimuth.hubmapconsortium.org/

Genes (9):
- TFPI (tissue factor pathway inhibitor)
- SEMA3A (semaphorin 3A)
- PROX1 (prospero homeobox 1)
- SNTG2 (syntrophin gamma 2)
- RELN (reelin)
- PPFIBP1 (PPFIB scaffold protein 1)
- EFNA5 (ephrin A5)
- MMRN1 (multimerin 1)
- PKHD1L1 (PKHD1 like 1)

Gene set: Heart-L2-Lymphatic Endothelial
